Compounds and their targets, Probes & Drugs
Organism: Homo sapiens
Each line gives the genes, then the name.

EGFR (inhibitor; biochemical pActivity 7.92); ERBB2 (inhibitor; biochemical pActivity 8.02) -> bizrolertinib
EGFR (inhibitor; biochemical pActivity 7.92; cellular pActivity 6.7) -> DDC-03-024-01
EGFR (inhibitor; biochemical pActivity 7.96; cellular pActivity 8.13) -> MS39
EGFR (inhibitor; biochemical pActivity 8.13; cellular pActivity 7.2; drug target) -> zipalertinib
EGFR (inhibitor; biochemical pActivity 8.24) -> JND3229
EGFR (inhibitor; biochemical pActivity 8.43; drug target) -> PKI-166
EGFR (inhibitor; biochemical pActivity 8.4; cellular pActivity 7.14) -> EAI045
EGFR (inhibitor; biochemical pActivity 8.72; drug target) -> Almonertinib
EGFR (inhibitor; biochemical pActivity 8.74; cellular pActivity 8.19) -> MS154
EGFR (inhibitor; biochemical pActivity 8.76) -> limertinib
EGFR (inhibitor; biochemical pActivity 8.78) -> BBT-176
EGFR (inhibitor; biochemical pActivity 8.7; cellular pActivity 9.43); KCNH2 (biochemical pActivity 5.27); PTK2 (biochemical pActivity 8.66) -> Pruvonertinib
EGFR (inhibitor; biochemical pActivity 9.0); ERBB4 (inhibitor; biochemical pActivity 8.72); ERBB2 (inhibitor; biochemical pActivity 8.19) -> pirotinib
EGFR (inhibitor; biochemical pActivity 9.15) -> Oritinib
EGFR (inhibitor; biochemical pActivity 9.22) -> emupertinib
EGFR (inhibitor; biochemical pActivity 9.22; cellular pActivity 9.22) -> BI-4020
EGFR (inhibitor; biochemical pActivity 9.35); SRC (biochemical pActivity 5.19) -> PD 174265
EGFR (inhibitor; biochemical pActivity 9.4); ERBB2 (inhibitor; biochemical pActivity 7.93) -> mifanertinib
EGFR (inhibitor; biochemical pActivity 9.55; cellular pActivity 9.6) -> CH7233163
EGFR (inhibitor; biochemical pActivity 9.59) -> JBJ-04-125-02
EGFR (inhibitor; biochemical pActivity 9.73) -> EGFR-IN-7
EGFR (inhibitor; covalent) -> PD194555
EGFR (inhibitor; covalent) -> PD194588
EGFR (inhibitor; covalent) -> PD195561
EGFR (inhibitor; covalent) -> PD195562
EGFR (inhibitor; covalent; biochemical pActivity 6.51; cellular pActivity 8.3; drug target); ERBB3 (cellular pActivity 8.4) -> MAVELERTINIB
EGFR (inhibitor; covalent; biochemical pActivity 7.05; cellular pActivity 6.94); ERBB2 (cellular pActivity 6.85) -> PD128341
EGFR (inhibitor; covalent; biochemical pActivity 7.16; cellular pActivity 8.35) -> PD138557
EGFR (inhibitor; covalent; biochemical pActivity 7.17; cellular pActivity 8.52); TB11.01.4230 (inhibitor; covalent) -> AB1
EGFR (inhibitor; covalent; biochemical pActivity 7.37; cellular pActivity 7.36; drug target); ERBB3 (cellular pActivity 7.68) -> PF-06459988
EGFR (inhibitor; covalent; biochemical pActivity 7.42); SRC (covalent) -> XO44
EGFR (inhibitor; covalent; biochemical pActivity 7.44; cellular pActivity 7.92); JAK3 (covalent; biochemical pActivity 7.5) -> PD136936
EGFR (inhibitor; covalent; biochemical pActivity 7.46) -> PD193560
EGFR (inhibitor; covalent; biochemical pActivity 7.46; cellular pActivity 7.33) -> PD138566
EGFR (inhibitor; covalent; biochemical pActivity 7.64); ERBB2 (cellular pActivity 7.64) -> PD168230
EGFR (inhibitor; covalent; biochemical pActivity 7.76; cellular pActivity 5.59) -> PD194884
EGFR (inhibitor; covalent; biochemical pActivity 7.82); ERBB2 (cellular pActivity 7.82) -> PD168229
EGFR (inhibitor; covalent; biochemical pActivity 7.92); ERBB2 (cellular pActivity 7.92) -> PD168219
EGFR (inhibitor; covalent; biochemical pActivity 8.03); ERBB2 (cellular pActivity 8.03) -> PD168227
EGFR (inhibitor; covalent; biochemical pActivity 8.15; cellular pActivity 8.1); ERBB3 (cellular pActivity 8.7) -> PD137200
